Organism: Caenorhabditis elegans
Source: WormEnrichr library Anatomic Associations WormBase 2018
Set type: genes associated with an anatomical structure

Genes (9):
eol-1, lgc-53, unc-4, dop-6, inx-8, dkf-2, snf-11, acc-4, bicd-1

Gene list: AVFR(WBbt:0005658)
